RBPJ (recombination signal binding protein for immunoglobulin kappa J region)
Homo sapiens, ChEA3 tissue library, skin

Content: genes co-expressed with the factor in samples of this tissue

Co-expressed genes (300):
NOVA1, PIAS2, ZNF652, ZNF385D, ARHGAP12, MS4A2, CARD8, ATAD2B, MDFIC, RAB2B, CTDSPL2, SLITRK4, GRIA4, MBTD1, EIF4E3, MARCHF1, P2RY14, SMIM14, EMCN, HOOK3, PPIAL4G, ATF7IP, CNKSR2, AXIN2, FMR1,
TGFBR3, UVSSA, KCNMB1, KLLN, OSBPL8, CDC42SE2, ZBTB25, SMARCAD1, LRIG2, TMEM106B, C16orf54, PPM1B, EBF1, PREPL, PJA2, YPEL2, KDM2B, TFDP2, CACNB2, LY75, CELF2, LIFR, NHLRC2, PCMTD1, GLB1L3,
ANKRD46, ZNF320, FBXL17, HACE1, CD3G, ZNF100, ZBTB20, KMT2E, AFF1, CD1E, SHPRH, CD47, TFAP2C, HYCC2, BRWD3, PPP1R2, TMEM65, ZNF66, CSF2RB, LVRN, C2orf69, DLX6, P2RY1, MS4A6A, CFAP97,
ZNF224, DCLK1, SLC16A10, ATP8B4, SAP30L, ARFGEF1, GAN, CD1A, RCOR3, SMARCA2, HIPK1, TAF1, ZNF333, GPALPP1, ZMAT1, PPM1A, ZNF483, ZC3H6, CHPT1, MAP3K2, PCDHB16, N4BP2L1, ZFP14, LRRC8B, TBR1,
MKRN1, ZBTB18, PCNX2, SH3BP2, ZNF677, ZC2HC1A, GPATCH2, EPS15, PCDH17, POLR2M, THAP5, QKI, PGBD4, TNFRSF19, SRGAP2C, MAP3K1, ZDHHC17, REST, NFATC3, GPLD1, FAM135A, RHD, MIGA1, RETREG1, CNTNAP3B,
RNPC3, SLC44A1, KBTBD7, MYB, RABGAP1L, TCF4, FOXN3, STAU2, CLEC2A, ZNF273, STK31, NUDT4, TTLL5, SRRM1, ZNF431, DCP2, NPY1R, GRIN2A, LILRB5, CELF4, GLCCI1, TRAPPC6B, MAP4K5, SYCP3, CH507-9B2.9,
ZDHHC15, ZFAND6, ALG13, SERAC1, FILIP1, CPEB2, SLC30A9, GTF2A1, HEY2, NAP1L2, RTN1, CD226, ANKS4B, FAM180A, SIAH1, CNOT2, SASH1, UBE4B, RAB14, ROBO1, UBN2, GJA1, FAM76B, PTPRO, SH3D19,
PREX2, HLA-DQA1, MOB1B, RNF125, ZNF548, PRKAA1, CLCN3, RIC3, ZNF678, XKR4, CDC37L1, PANK1, SELENOP, GPBP1, FAM153B, ZNF268, TRIM72, DDHD1, AMY2B, RALA, RASA2, TRIM33, CLPX, NEBL, PPP4R3A,
L3MBTL4, EMX2, SLC22A3, NOX4, RBM12B, RAP2A, FAM76A, SPRY1, ITGA9, MYLIP, ZNF550, CLEC7A, MIER3, NIFKP4, TNFRSF13C, ZDHHC21, USP32P1, TRIM23, RGS9, ATP6V0A2, EGLN1, FBXW7, SRGAP2B, PTGDR, ZNF506,
EIF4E, CLCN4, INO80D, LSM14A, PPM1L, CILK1, CDKL1, BCL11B, PPIL6, RORA, RRM2B, SP4, PARP11, ARL5A, ZNF26, SMAD5, DLG2, PGGT1B, FAABTP, DAAM1, PAK3, NFIA, CCL13, ZBTB6, CEBPZOS,
N4BP2, EXOSC6, TNRC6B, RP11-504P24.3, ID4, LEPR, SUZ12P1, TULP4, MMD, ZC3H11A, RYBP, NRN1, CEP43, GDPGP1, ZNF397, H3-3A, PCDHB1, YTHDC2, BRWD1, POLI, YTHDF2, MAF, ZNF280D, RMND5A, DCAF16,
PCMTD2, PTMA, MAT2B, CNOT6L, CCR6, SPPL2A, ADAM32, FOXP2, KIAA1143, GOLPH3, AADACL2, RPL23, ARHGAP15, PDCD4, CLEC2B, ZNF891, ABCA6, LRRC37A, APPL1, ANGEL2, RSRC1, RP11-451G4.2, P2RY13, GIPC2, RAB6A
